digestive system process (GO:0022600)
Drosophila melanogaster, FlyEnrichr library GO Biological Process GeneRIF Predicted zscore

Set type: genes predicted for the term from their co-expression with genes already linked to it

Genes (135):
Syt4, cpo, rdgB, Toll-6, Sh, Sema2b, bchs, gogo, Hr38, elav, Dh44-R1, Schip1, 5-HT2B, Alk, Cadps, Blimp-1, Eip75B, FMRFaR, chn, Nlg2, Nlg3, Cow, sdt, Sdc, pre-mod(mdg4)-AD,
Lar, Dscam2, rut, shi, TkR86C, miple1, Nrx-1, RhoGAPp190, Mef2, Lgr1, Galphaq, alphaSnap, mei-P26, unc-104, Zyx, Shal, Pdp1, bun, Rbp, Tob, Oamb, TBPH, Pka-C1, Rtnl1, pan,
Ace, tau, Pvf3, dac, ewg, Octalpha2R, Gfrl, lap, CASK, ctp, rg, fwe, sgg, dlg1, elB, pHCl-1, csw, nSyb, Dap160, cpx, Sema1a, tow, Hs3st-B, brp, Tace,
Sik2, Pur-alpha, Hr3, Rab3, Drep3, sNPF, eIF4EHP, Galphao, Lis-1, robo3, ths, Sxl, shakB, Syx1A, Actbeta, Aplip1, Ggamma1, Rbfox1, Ten-a, sr, jeb, Syn, toy, Eip93F, cmpy,
ps, mGluR, Mkp3, wdb, 5-HT1A, fred, futsch, Rh7, inaE, CRMP, pum, AGO1, Syt1, side, Lrp4, CadN, Pde6, RabX4, Scgbeta, dnc, Plc21C, Atg1, Met, Nep3, 14-3-3zeta,
2mit, unc-13, nwk, comm, CaMKII, Dop1R2, Hs3st-A, Appl, Snap25, Dop1R1
